Organism: Homo sapiens
Source: Harmonizome dataset Rummagene Transcription Factor Associations 2026
Set type: transcription factor
Association: gene-transcription factor associations from automated text-mining of biomedical literature
Measurement: association by text-mining

Genes (106):
- AAMDC (adipogenesis associated Mth938 domain containing)
- ACYP1 (acylphosphatase 1)
- AHSA1 (activator of HSP90 ATPase activity 1)
- ANXA1 (annexin A1)
- ARL13B (ARF like GTPase 13B)
- ATOX1 (antioxidant 1 copper chaperone)
- ATP6V1D (ATPase H+ transporting V1 subunit D)
- BAG6 (BAG cochaperone 6)
- BCHE (butyrylcholinesterase)
- BCL2 (BCL2 apoptosis regulator)
- BCR (BCR activator of RhoGEF and GTPase)
- BID (BH3 interacting domain death agonist)
- BNIP2 (BCL2 interacting protein 2)
- C1orf116 (chromosome 1 open reading frame 116)
- CA12 (carbonic anhydrase 12)
- CA13 (carbonic anhydrase 13)
- CD36 (CD36 molecule (CD36 blood group))
- CDHR1 (cadherin related family member 1)
- CDSN (corneodesmosin)
- CEACAM18 (CEA cell adhesion molecule 18)
- CHEK2 (checkpoint kinase 2)
- CHMP6 (charged multivesicular body protein 6)
- CLEC1B (C-type lectin domain family 1 member B)
- CLEC2L (C-type lectin domain family 2 member L)
- COMMD1 (copper metabolism domain containing 1)
- CPTP (ceramide-1-phosphate transfer protein)
- CRADD (CARD and death domain containing adaptor protein)
- CRYBB1 (crystallin beta B1)
- CSF1 (colony stimulating factor 1)
- DDX4 (DEAD-box helicase 4)
- DGCR6 (DiGeorge syndrome critical region gene 6)
- DNAJB1 (DnaJ heat shock protein family (Hsp40) member B1)
- DNAJC9 (DnaJ heat shock protein family (Hsp40) member C9)
- DNM1 (dynamin 1)
- EBAG9 (estrogen receptor binding site associated antigen 9)
- ECHS1 (enoyl-CoA hydratase, short chain 1)
- EEF1D (eukaryotic translation elongation factor 1 delta)
- EIF1AX (eukaryotic translation initiation factor 1A X-linked)
- ELAC1 (elaC ribonuclease Z 1)
- ELOB (elongin B)
- ENO3 (enolase 3)
- F11 (coagulation factor XI)
- FEN1 (flap structure-specific endonuclease 1)
- FGF21 (fibroblast growth factor 21)
- FLI1 (Fli-1 proto-oncogene, ETS transcription factor)
- FTCD (formimidoyltransferase cyclodeaminase)
- FURIN (furin, paired basic amino acid cleaving enzyme)
- GADD45B (growth arrest and DNA damage inducible beta)
- GATD3 (glutamine amidotransferase class 1 domain containing 3)
- GCHFR (GTP cyclohydrolase I feedback regulator)
- GLO1 (glyoxalase I)
- GLT8D2 (glycosyltransferase 8 domain containing 2)
- GP6 (glycoprotein VI platelet)
- GPC5 (glypican 5)
- GRSF1 (G-rich RNA sequence binding factor 1)
- HNRNPK (heterogeneous nuclear ribonucleoprotein K)
- HPCAL1 (hippocalcin like 1)
- IL19 (interleukin 19)
- IRAK1 (interleukin 1 receptor associated kinase 1)
- JCHAIN (joining chain of multimeric IgA and IgM)
- LACRT (lacritin)
- LGMN (legumain)
- MAP2K1 (mitogen-activated protein kinase kinase 1)
- MAP2K6 (mitogen-activated protein kinase kinase 6)
- MFAP3L (microfibril associated protein 3 like)
- NACC1 (nucleus accumbens associated 1)
- NCK2 (NCK adaptor protein 2)
- NT5C (5', 3'-nucleotidase, cytosolic)
- NTRK2 (neurotrophic receptor tyrosine kinase 2)
- OPHN1 (oligophrenin 1)
- PEPD (peptidase D)
- PITHD1 (PITH domain containing 1)
- PLAT (plasminogen activator, tissue type)
- PLAUR (plasminogen activator, urokinase receptor)
- PLIN3 (perilipin 3)
- PLXNB2 (plexin B2)
- PPP1CC (protein phosphatase 1 catalytic subunit gamma)
- PPP1R14A (protein phosphatase 1 regulatory inhibitor subunit 14A)
- PPP1R9B (protein phosphatase 1 regulatory subunit 9B)
- PRTFDC1 (phosphoribosyl transferase domain containing 1)
- PXN (paxillin)
- PYY (peptide YY)
- RAP1A (RAP1A, member of RAS oncogene family)
- REG4 (regenerating family member 4)
- RHOC (ras homolog family member C)
- RWDD1 (RWD domain containing 1)
- SART1 (spliceosome associated factor 1, recruiter of U4/U6.U5 tri-snRNP)
- SATB1 (SATB homeobox 1)
- SERPINF1 (serpin family F member 1)
- SHMT1 (serine hydroxymethyltransferase 1)
- STIP1 (stress induced phosphoprotein 1)
- SWAP70 (switching B cell complex subunit SWAP70)
- TIMM8A (translocase of inner mitochondrial membrane 8A)
- TINAGL1 (tubulointerstitial nephritis antigen like 1)
- TMED8 (transmembrane p24 trafficking protein family member 8)
- TNFSF10 (TNF superfamily member 10)
- TNPO1 (transportin 1)
- TREML2 (triggering receptor expressed on myeloid cells like 2)
- TRIM5 (tripartite motif containing 5)
- TXNDC15 (thioredoxin domain containing 15)
- TXNRD1 (thioredoxin reductase 1)
- USP25 (ubiquitin specific peptidase 25)
- VEGFB (vascular endothelial growth factor B)
- WFDC12 (WAP four-disulfide core domain 12)
- XRCC4 (X-ray repair cross complementing 4)
- ZP4 (zona pellucida glycoprotein 4)

Set: PMC11419236-media-2.pdf-38-TSC22D1_1_TSC22D1
Study: PMC11419236
